RMDR
Caenorhabditis elegans, WormBase anatomy annotations

Ring motor neuron/interneuron, many synapses

Identifier: WBbt:0005033
Parent terms: is a lateral ganglion right neuron; is a RMD; is a head neuron; is a embryonic cell

Genes expressed here (45):
- ace-4 (Carboxylic ester hydrolase): WBPaper00049020
- magi-1 (Guanylate kinase;Membrane-associated guanylate kinase, WW and PDZ domain-containing protein 2;PDZ domain-containing protein): WBPaper00032939
- lgc-55 (Ligand-Gated ion Channel): WBPaper00033406
- glr-5 (GLutamate Receptor family (AMPA)): WBPaper00004567 | enriched, WBPaper00061340; WBPaper00061651
- gab-1 (Gamma-aminobutyric acid receptor subunit beta): WBPaper00050266
- egl-4 (cGMP-dependent protein kinase;cGMP-dependent protein kinase egl-4): WBPaper00005621; WBPaper00005774
- cho-1 (High-affinity choline transporter 1): WBPaper00049020 | enriched, WBPaper00061340; WBPaper00061651
- qui-1 (Protein qui-1)
- goa-1 (Guanine nucleotide-binding protein G(o) subunit alpha): WBPaper00002141 | enriched, WBPaper00061340
- unc-17 (Vesicular acetylcholine transporter unc-17): WBPaper00049020 | enriched, WBPaper00061340
- pxf-1 (Rap guanine nucleotide exchange factor;Rap guanine nucleotide exchange factor 2): WBPaper00024891 | enriched, WBPaper00061340
- sri-21 (Serpentine Receptor, class I): WBPaper00053510
- glr-4 (GLutamate Receptor family (AMPA)): WBPaper00004567; WBPaper00060815 | enriched, WBPaper00061340
- rig-5 (Ig-like domain-containing protein): WBPaper00046353 | enriched, WBPaper00061651
- rig-6 (Contactin rig-6): WBPaper00033047
- lad-2 (Ig-like domain-containing protein;Neuroglian): WBPaper00060815 | enriched, WBPaper00061340
- mpz-1 (PDZ domain-containing protein): WBPaper00028370 | enriched, WBPaper00061340
- ser-1 (G-protein coupled receptors family 1 profile domain-containing protein): WBPaper00028370
- vem-1 (Protein vem-1): WBPaper00024484
- zfh-2 (Zinc Finger and Homeobox;Zinc finger homeobox protein 4;Zinc finger protein): WBPaper00060123 | enriched, WBPaper00061340
- gpa-11 (Guanine nucleotide-binding protein alpha-11 subunit): uncertain, WBPaper00060815
- nmr-1 (LITAF domain-containing protein): WBPaper00060815 | enriched, WBPaper00061340
- wrk-1 (Ig-like domain-containing protein): WBPaper00033047
- mgl-1 (G-protein coupled receptors family 3 profile domain-containing protein;putative metabotropic glutamate receptor mgl-1): WBPaper00052914; WBPaper00060815 | enriched, WBPaper00061340
- zag-1 (Zinc finger E-box-binding homeobox protein zag-1): WBPaper00055360; WBPaper00060123
- glr-1 (Glutamate receptor 1): WBPaper00004567; WBPaper00002308; WBPaper00002309; 2 more | enriched, WBPaper00061340; WBPaper00061651
- dop-6 (G-protein coupled receptors family 1 profile domain-containing protein): WBPaper00050525; WBPaper00060815
- cog-1 (Homeobox domain-containing protein): WBPaper00060123 | enriched, WBPaper00061651
- lin-41 (Protein lin-41): WBPaper00061922
- cank-26 (Cilia- and flagella-associated protein 157): WBPaper00024994 | enriched, WBPaper00061340
- ceh-48 (One cut domain family member): WBPaper00060123 | enriched, WBPaper00061340
- add-1 (Adducin-related protein 1;Class II aldolase/adducin N-terminal domain-containing protein): WBPaper00040733
- lim-4 (LIM/homeobox protein lim-4): WBPaper00003593 | enriched, WBPaper00061340
- lgc-52 (Ligand-gated ion channel 50): WBPaper00061787 | enriched, WBPaper00061340
- sax-3 (Protein sax-3): WBPaper00002997; WBPaper00060815 | enriched, WBPaper00061340
- lgc-37 (Ligand-Gated ion Channel): WBPaper00050266
- msi-1 (RNA-binding protein Musashi homolog 1): WBPaper00045009
- cam-1 (Tyrosine-protein kinase receptor cam-1): WBPaper00003851
- acc-1 (Acetylcholine-gated chloride channel subunit acc-1;Ligand-gated ion channel 50): WBPaper00049020 | enriched, WBPaper00061340; WBPaper00061651
- oig-1 (Immunoglobulin domain-containing protein oig-1): uncertain, WBPaper00060815
- lgc-51 (Ligand-Gated ion Channel): WBPaper00061787 | enriched, WBPaper00061340
- grk-2 (G protein-coupled receptor kinase 2): WBPaper00053144
- ace-3 (Carboxylic ester hydrolase): WBPaper00049020
- unc-42 (Homeobox protein unc-42): WBPaper00003555; WBPaper00049020; WBPaper00060123; 2 more | enriched, WBPaper00061340; WBPaper00061651
- unc-7 (Innexin;Innexin unc-7): WBPaper00034741 | enriched, WBPaper00061340

Genes expressed here: WBPaper00060123 (13):
- ceh-100 (Homeobox domain-containing protein)
- ceh-21 (Homeobox protein ceh-21)
- ceh-30 (Homeobox protein ceh-30)
- ceh-38 (Homeobox protein ceh-38;One cut domain family member)
- ceh-39 (Homeobox protein ceh-39)
- ceh-41 (Homeobox domain-containing protein)
- ceh-44 (Homeobox protein cut-like ceh-44)
- ceh-58 (Homeobox domain-containing protein)
- ceh-74 (Homeobox domain-containing protein)
- ceh-82 (Homeobox domain-containing protein)
- ceh-88 (Homeobox domain-containing protein)
- ceh-89 (Homeodomain-only protein)
- nsy-7 (Transcription factor nsy-7)

Genes expressed here: WBPaper00060815 (5):
- glc-3 (Ig-like domain-containing protein)
- srv-32 (G-protein coupled receptors family 1 profile domain-containing protein)
- ser-2 (G-protein coupled receptors family 1 profile domain-containing protein;Tyramine receptor Ser-2)
- unc-8 (Degenerin unc-8)
- acr-5 (Acetylcholine receptor subunit alpha-type acr-5)

Genes expressed here: enriched, WBPaper00061340 (251):
acc-4, acdh-6, acl-11, acr-12, acr-16, acr-18, acr-2, ape-1, asp-4, ast-1, atln-2, B0198.2, B0222.15, B0228.1, B0416.3, bug-1, C01G5.25, C03A3.1, C06G3.3, C14A11.5, C16E9.2, C24A3.2, C25F9.15, C27B7.9, C27D6.1,
C29H12.6, C31H1.1, cah-4, cah-6, calf-1, casy-1, ccdc-149, cdh-8, cdka-1, ceh-32, ceh-6, ceh-9, cfz-2, che-12, cla-1, clip-1, cls-3, cnnm-3, col-175, cpna-5, D1005.6, ddr-1, dhrr-1, dhs-17, dyc-1,
efn-2, egl-36, F09B9.5, F16F9.1, F21C10.3, F21D12.3, F21D5.9, F22B5.4, F28E10.1, F30F8.1, F31B12.4, F32B4.5, F32D8.15, F33G12.6, F36H1.11, F36H1.3, F36H9.7, F39B2.3, F39E9.6, F40G9.9, F41G3.5, F46B6.2, F54E4.3, F55C10.5, F55C12.4,
F55D10.4, F56F10.2, F57B7.2, F57C7.4, F58H1.5, F58H7.1, far-1, far-2, fem-1, fkh-10, flp-18, flp-6, fmi-1, frm-3, frpr-5, gar-2, gcy-28, glb-18, glb-33, glb-6, glt-6, gpr-158, grl-20, gtnt-50, hil-7,
his-35, his-41, hot-2, hot-8, idpp-6, igcm-4, iglr-1, inpp-1, irk-1, jip-1, jkk-1, jnk-1, K03A1.4, K06A4.2, K08C9.5, K08E7.6, K09F6.13, K10C8.4, K10C9.1, kel-1, klp-4, lec-3, lgc-39, lgc-4, lgc-54,
lgc-58, lin-2, lron-13, lst-4, lurp-1, M176.4, mab-20, madd-4, marc-4, marc-5, max-1, mfsd-6, mps-2, nanp-1, nape-2, nca-2, ncs-2, nep-21, neto-1, nlf-1, nlg-1, nlp-15, nlp-56, nmr-2, npr-13,
nrsn-1, nrx-1, nssp-11, nssp-40, nssp-51, nssp-56, nssp-58, nssp-60, nssp-70, nssp-84, par-1, pct-1, pdfr-1, pod-1, prmn-1, ptl-1, ptr-5, R04E5.7, R07G3.8, R12B2.8, rab-19, rab-3, rabi-1, rgs-6, ric-19,
ric-3, rimb-1, rpy-1, ser-5, ser-6, set-11, shw-3, sng-1, sol-1, sol-2, sox-3, sqst-4, srv-31, stg-2, sto-2, sto-4, sto-6, syg-2, T01C1.4, T08B2.15, T10B5.10, T10B5.4, T11F9.1, T16A9.5, T16H12.2,
T25F10.3, T27A10.2, tag-180, tbc-18, tbc-7, ten-1, tmem-132, tppp-1, tre-3, tsp-20, twk-35, twk-40, twk-48, uev-1, unc-1, unc-10, unc-104, unc-14, unc-18, unc-38, unc-41, unc-53, unc-57, unc-75, unc-79,
unc-9, W01C8.5, W05H12.1, Y18H1A.11, Y32H12A.6, Y32H12A.7, Y38H6A.5, Y41E3.7, Y44A6D.6, Y50D4B.1, Y51F10.4, Y54E10BL.3, Y54G2A.26, Y64G10A.7, Y6B3B.7, Y73B6BL.270, Y97E10C.1, ZC15.10, ZC443.2, ZC443.3, ZC443.4, ZC84.7, zig-8, ZK1067.4, ZK287.1,
ZK742.6

Genes expressed here: enriched, WBPaper00061340; WBPaper00061651 (28):
- AH9.6 (uncharacterized protein)
- B0563.6 (G-protein coupled receptors family 1 profile domain-containing protein;putative G-protein coupled receptor B0563.6)
- C15C8.5 (DUF7622 domain-containing protein)
- C23H3.9 (Lactamase_B domain-containing protein;MBL fold metallo-hydrolase;Metallo-beta-lactamase domain-containing protein)
- C31H5.5 (uncharacterized protein)
- egl-21 (Carboxypeptidase E)
- F46C5.4 (uncharacterized protein)
- F47B10.8 (MARVEL domain-containing protein)
- flp-9 (KPSFVRF-amide 2)
- hot-5 (Homolog of Odr-2 (Two))
- lgc-47 (Ligand-gated ion channel 50)
- lron-5 (LRRCT domain-containing protein)
- nlp-21 (Neuropeptide-Like Protein)
- nlp-64 (Neuropeptide-Like Protein)
- nlp-9 (Neuropeptide-Like Protein)
- nssp-33 (DUF19 domain-containing protein)
- odr-2 (Homolog of Odr-2 (Two);Protein quiver;Protein sleepless)
- pgal-1 (putative peptidyl-alpha-hydroxyglycine alpha-amidating lyase pgal-1)
- pghm-1 (putative peptidylglycine alpha-hydroxylating monooxygenase 1)
- R12G8.1 (Phorbol-ester/DAG-type domain-containing protein)
- sbt-1 (Neuroendocrine protein 7B2)
- srlf-7 (SXP/RAL-2 family protein Ani s 5-like cation-binding domain-containing protein)
- stg-1 (STarGazin (mammalian calcium channel) homolog)
- tent-5 (polynucleotide adenylyltransferase)
- tpan-1 (Antitoxin)
- ugt-50 (Putative UDP-glucuronosyltransferase ugt-50;UDP-glucuronosyltransferase;glucuronosyltransferase)
- W02C12.2 (CX3C2 protein;Proteolipid protein 2)
- Y47D3A.34 (AcidPPc domain-containing protein)

Genes expressed here: enriched, WBPaper00061651 (34):
amt-3, atp-6, cab-1, ctc-1, ctc-2, ctc-3, cutl-15, F44E5.4, F44E5.5, flp-19, flp-22, gpd-2, his-37, kvs-1, kvs-2, linc-11, linc-25, lron-9, ND1, nssp-19, nssp-82, pccb-1, pkc-2, R01H2.7, rabr-1,
snt-4, sto-5, T19D12.6, tsp-7, twk-43, Y41C4A.17, Y53F4B.45, Y53F4B.51, ZC449.4
